Organism: Homo sapiens
Source: miEAA, NPInter precursor

microRNAs (2):
hsa-mir-24-1, hsa-mir-6838

microRNA set: AC018766.4
